microRNA: rno-let-7f-5p
Species: Rattus norvegicus
Database: miRDB v6.0
Method: targets predicted by MirTarget, scored from 50 to 100; a score above 80 is most likely real

Predicted targets, score 80 to 90 (88):
Abcb9, Aen, Ago3, Ammecr1l, Amt, Apbb3, B3galt1, B3galt4, B3gnt7, Begain, Brd3, C15h8orf58, Cbx2, Cercam, Clasp2, Cldn12, Cnot6l, Dcaf15, Dcph1, Ddi2, Drc5, Dtx2, Efhd2, Elp1, Ercc6,
Fam135a, Fnip1, Fras1, Fzd4, Gpr132, Grid2ip, Hectd2, Hip1, Il6, Ints2, Irs2, Itgal, Kctd17, Kdm3a, Kif2b, Limd2, Liph, Lipt2, Map4k3, Mapk8, Mdfi, Med8, Mycbp, Mycn, Ndst2,
Ngf, Nipal4, Nphp3, Olr1, P4ha2, Pbx2, Plekha8, Plekho1, Ppargc1b, Prl3b1, Prtg, Rasgrp1, Rcn1, Rdx, Rfx6, Saxo2, Scyl3, Sec16b, Slc12a9, Slc20a1, Slc35d2, Slc6a1, Smarcad1, Smim3, Snx16,
Soat2, Spint1, Stk40, Taf9b, Tbkbp1, Tgfbr1, Thoc2, Tmem198b, Tnfrsf1b, Virma, Wnt9b, Zfp282, Zmat4

Predicted targets, score 90 to 100 (56):
- Acer1 (alkaline ceramidase 1)
- Acvr1c (activin A receptor type 1C)
- Adamts12 (ADAM metallopeptidase with thrombospondin type 1 motif, 12)
- Adamts15 (ADAM metallopeptidase with thrombospondin type 1 motif, 15)
- Adrb2 (adrenoceptor beta 2)
- Adrb3 (adrenoceptor beta 3)
- Ahctf1 (AT hook containing transcription factor 1)
- Arhgap12 (Rho GTPase activating protein 12)
- Ccdc134 (coiled-coil domain containing 134)
- Cdc34 (cell division cycle 34, ubiquitin conjugating enzyme)
- Coil (coilin)
- Col4a1 (collagen type IV alpha 1 chain)
- Ddx19a (DEAD-box helicase 19A)
- Ddx19b (DEAD-box helicase 19B)
- Edn1 (endothelin 1)
- Ehhadh (enoyl-CoA hydratase and 3-hydroxyacyl CoA dehydrogenase)
- Faslg (Fas ligand)
- Fbxl12 (F-box and leucine-rich repeat protein 12)
- Fign (fidgetin, microtubule severing factor)
- Gatm (glycine amidinotransferase)
- Gng5 (G protein subunit gamma 5)
- Gxylt1 (glucoside xylosyltransferase 1)
- Has2 (hyaluronan synthase 2)
- Hic2 (HIC ZBTB transcriptional repressor 2)
- Igf2bp2 (insulin-like growth factor 2 mRNA binding protein 2)
- Kiaa0930 (KIAA0930 homolog)
- Lin28a (lin-28 RNA binding posttranscriptional regulator A)
- Lrig2 (leucine-rich repeats and immunoglobulin-like domains 2)
- Mapk6 (mitogen-activated protein kinase 6)
- Masp1 (MBL associated serine protease 1)
- Msantd5 (Myb/SANT DNA binding domain containing 5)
- Nme4 (NME/NM23 nucleoside diphosphate kinase 4)
- Nme6 (NME/NM23 nucleoside diphosphate kinase 6)
- Pald1 (phosphatase domain containing, paladin 1)
- Pbx1 (PBX homeobox 1)
- Pbx3 (PBX homeobox 3)
- Pgrmc1 (progesterone receptor membrane component 1)
- Pla2g3 (phospholipase A2, group III)
- Prpf38b (pre-mRNA processing factor 38B)
- Ptafr (platelet-activating factor receptor)
- Pxdn (peroxidasin)
- Rab11fip4 (RAB11 family interacting protein 4)
- Rpusd3 (RNA pseudouridine synthase D3)
- Slc2a12 (solute carrier family 2 member 12)
- Snn (stannin)
- Tmem65 (transmembrane protein 65)
- Tmprss2 (transmembrane serine protease 2)
- Tspan5 (tetraspanin 5)
- Tyk2 (tyrosine kinase 2)
- Vstm5 (V-set and transmembrane domain containing 5)
- Wnt9a (Wnt family member 9A)
- Xkr8 (XK related 8)
- Zfp275 (zinc finger protein 275)
- Zfp512b (zinc finger protein 512B)
- Zfp583 (zinc finger protein 583)
- Zfyve26 (zinc finger FYVE-type containing 26)

Transcript models since retired from RefSeq, score 80 or more (1):
NM_053484
